Organism: Canis lupus familiaris
Source: Gene Ontology annotations
Aspect: molecular function
Evidence codes: IBA biological aspect of ancestor; IEA electronic annotation

Genes annotated directly (1):
- DOHH: enables, IEA; IBA

GO term: deoxyhypusine monooxygenase activity
Catalysis of the reaction: protein N6-(4-aminobutyl)-L-lysine + donor-H2 + O2 = protein N6-((R)-4-amino-2-hydroxybutyl)-L-lysine + acceptor + H2O.
Identifier: GO:0019135
Synonyms: deoxyhypusine hydroxylase activity
Parent terms: is a monooxygenase activity; is a oxidoreductase activity, acting on paired donors, with incorporation or reduction of molecular oxygen; is a catalytic activity, acting on a protein
